hereditary folate malabsorption
Homo sapiens, DISEASES (Jensen lab), knowledge channel; confidence from 1 to 5

A vitamin metabolic disorder characterized by impaired intestinal folate absorption and impaired transport of folate into the central nervous system resulting in megaloblastic anemia, diarrhea, immune deficiency, infections, and neurologic deficits that has material basis in homozygous or compound heterozygous mutation in the SLC46A1 gene on chromosome 17q11.2.

Identifier: DOID:0111678
Synonyms: congenital defect of folate absorption; congenital folate malabsorption; folic acid transport defect; SLC46A1-RELATED CONDITION
Parent terms: is a vitamin metabolic disorder; is a autosomal recessive disease; is a folic acid deficiency anemia; is a Malabsorption Syndromes

Genes annotated directly (1):
- SLC46A1 (solute carrier family 46 member 1): confidence 5, MedlinePlus
